# DOT1L human tf ARCHS4 coexpression

Organism: Homo sapiens
Source: Enrichr library ARCHS4 TFs Coexp
Set type: genes whose expression correlates most with the named gene across public RNA-seq samples
Resource: http://amp.pharm.mssm.edu/archs4

Genes (299):
FAM193B, PPP1R9B, CLUH, ZC3H12A, CSNK1G2, SEPTIN9, POLG, METRNL, ATXN7L3, ARHGEF11, STAB1, ZNF865, PFKFB3, EMILIN2, PBX2, PRPF8, NFKB1, IRAK1, CNOT3, SREBF2, PLCG1, CTSZ, TICAM1, MTA1, BAX,
HNRNPUL2-BSCL2, MBD3, AKAP8L, PPAN-P2RY11, TAOK2, RALGDS, ICAM1, GRINA, KDM5C, ABCC1, CHTF18, SYMPK, NOP9, FZR1, DLST, SRC, TBC1D9B, ATP13A1, INTS11, NEURL4, ZSWIM8, PNPLA6, MAFK, MAFG, SLC4A2,
ZNF316, HCFC1, MED25, ZC3H7B, UPF1, ZNF598, FBXL19, GTPBP1, MTA2, RAB7B, USP36, FUS, INCENP, NFKBIE, KHSRP, DPP7, KLF16, LMNB2, SBF1, PPARD, CARM1, PKD1P6, STK11, NCOR2, PTBP1,
IRF5, SNAPC4, TNIP1, MNMIP1, ASXL1, USF2, TRAF3, RP11-958N24.1, SMARCD1, UBR4, CHMP4B, SDF4, RPTOR, SPINDOC, BAZ2A, NUP188, POM121C, DHX38, SERPINB2, ZNF777, HNRNPUL1, BTBD2, XAB2, IL1RN, TPCN1,
TAF1C, EIF4G1, TRPM2, MAP7D1, RP11-1212A22.1, CH507-9B2.1, MMP19, CXCL3, VAC14, LONP1, RECQL4, FBRS, BAG6, DUS1L, TBC1D10B, ATN1, ZMIZ2, ZMIZ1, TNF, INSIG1, VARS1, AP5Z1, REPIN1, ILF3, PPP6R1,
RHOT2, RELB, PFKL, STK40, AP3D1, RAVER1, AP1B1, SRF, CCR5, ERF, CAPN15, IER3, ACAP3, TNFRSF1B, LILRB4, SF1, HTT, AMPD3, TRIM28, SMG5, STRN4, NUMA1, AGAP3, CLCN7, HIRA,
PRRC2A, MAML1, MED15, SETD1A, CLASRP, NDOR1, PIK3R5, CPSF1, POLE, RABL6, DENND4B, GGA3, SNRNP70, USP19, PRR12, SCRIB, SF3A1, MED12, PKD1P1, ARHGDIA, POLRMT, CACTIN, PIEZO1, SEMA6B, TNRC18,
RAB35, GATAD2A, KDM6B, PIM3, PLEKHM2, HDAC10, CHERP, TCF3, ACIN1, DCAF15, TTYH3, ADCY3, SRRT, DVL3, SART1, ZNF646, WIZ, MAN2C1, HNRNPL, FOXP4, UBTF, DDX11, MINK1, EHD1, LENG8,
RELA, MCM3AP, U2AF2, MLLT6, WASH5P, BCL3, SLC2A6, GIGYF1, KMT2B, SNX8, SZRD1, SBNO2, PCNX3, PTPN23, LMNB1, SCAF1, TMEM94, BRD2, NRROS, AKT1, THOP1, EEF2, TMEM259, ATP13A3, EDC4,
CEBPB, TRAPPC10, LAMP1, EPOP, DAZAP1, PPIF, SPHK1, SRRM2, CIC, DNM2, DAGLA, SLC15A3, KIFC1, SEC16A, MGRN1, PPP1R12C, GRN, PLAUR, ARHGEF2, ZDHHC8, TRRAP, PRKCSH, NUP210, ZBTB12, RAPGEF1,
GAA, AHRR, TRAF7, PRRC2B, NINJ1, SLC43A3, ANKRD52, FBRSL1, SRCAP, GCN1, ARFGAP1, CIZ1, POM121, ZNF512B, GRAMD1A, NELFB, MAZ, GAK, MSC, ABCD1, REXO1, NSD2, KLHL17, RAI1, MAPKAPK2,
MAN2B1, OGFR, INPPL1, SF3A2, NFKB2, HGS, VPS37C, MOGS, KMT2D, MYO9B, SMPD4, CPSF7, MGAT1, MAST2, PKN1, CCAR2, ANAPC2, AXIN1, INTS1, NACC1, SOCS3, SUPT6H, CD68, TRAF1
